Transcription factor: MYOD1 (myogenic differentiation 1)
Species: Homo sapiens
Database: ChEA3, ReMap ChIP-seq library
Content: genes near the strongest ChIP-seq peaks of the factor, merged over experiments

Putative targets (1453):
LINC02912, MIR1205, RPLP2, PIDD1, SNORA52, SLC25A22, PANO1, PNPLA2, TMEM105, TRIM8, LINC02139, RASA3-IT1, CRACR2B, LINC01303, MIR6081, MYEOV, LINC01348, LAMA5, MYMK, MIR23B, CEND1, MIR27B, LINC02288, MIR3074, MTSS2,
DRC10, TPCN1, LINC00482, ZNF205, ADAMTSL2, CD151, ASIC4, TMEM72-AS1, SMCR5, RASSF4, PGS1, SYNJ2-IT1, MIR6829, RN7SL236P, SYNE3, PGF, EGLN3-AS1, MIR5093, BTG2-DT, BTG2, KCNJ5-AS1, PDLIM3, TMEM198, CHPF, BIN1,
EDN2, SOCS3, LINC01353, FAAP100, RDH5, DDIT4-AS1, CLIP2, LIMK1, ZSCAN10, PRSS53, CD63, RPS21, SEMA4C, RNA5SP45, NES, CXXC5-AS1, DDIT4, RPL29, RNVU1-32, MIR6775, RAI1-AS1, MIR4316, SYNJ2, RNU6-1123P, MIR4648,
ITGA7, BLOC1S1, GSE1, GLRX5, SCARNA13, MIR3132, SNHG10, TTYH3, VKORC1, MIR3188, FSCN1, RPS15, JUND, IRF2BPL, MIR5684, ID3, MIR4505, FOXO6, DEPP1, LTBP2, LFNG, DNMT3A, ZNF646, GMPPA, ZNF668,
OGDH, BMF-AS1, MIR4266, KRT80, RASA3, OLFML2B, DNAJC18, CXXC5, APC2, TNNI1, LINC02874, LINC00592, AEBP1, NEURL2, MIDN, SPC24, RNA5SP96, ELN-AS1, JUNB, CAPN2, CTSA, RNU5B-4P, RNU6-1216P, ABHD14B, ACY1,
PLTP, ABHD16B, RNU6-242P, MDS2, KANK2, MIR1301, ITGB5-AS1, MIR4298, RALGDS, ZBTB48, MLXIP, LINC01971, LIMD1, PEDS1, PEDS1-UBE2V1, SSBP4, MIR6504, CIRBP, RNU6-487P, FPGS, SPATA25, VASH2, LSP1, POLR2L, ELN,
PLXNB2, RNY4P36, C20orf181, TSPAN4, CDC42BPG, HOXC-AS2, MGAT1, KSR1, DAZAP1, TPD52L2, DDX41, FSCN2, RNU4-25P, MIR7847, SNTB1, MIR3186, CLBA1, BTBD16, CUEDC1, HOXC9, TUBB4B, MIR130B, TSPAN9-IT1, MIR301B, HOXC-AS1,
PPP1CA, IER2, STX10, PLXNA1, PHF13, MIR4649, CRIP2, SLC29A1, NOTUM, RNU1-22P, HEYL, SPEG, TIPE1, LMF1, MIR3960, ACTG1, DOK3, CDK9, ATP5F1D, PPIL2, CIBAR2, SOX8, PRR5-ARHGAP8, NOXA1, CD9,
RPS6KB2, EXD3, RPS16, MIR339, ANGPTL2, TNK2-AS1, SLC38A10, SUPT5H, KLHL21, BCKDK, INHA, LAMA5-AS1, MXRA7, CPLANE2, ASPSCR1, MYMX, LINC02580, DMWD, MIR1208, BRF1, MIR6071, LINC00311, GAMT, MIR196A2, PLEKHG2,
CARNS1, GATD1, AMIGO1, RPRD1B, LRRFIP1, TTI1, LOXL1-AS1, ABHD14A-ACY1, OBSL1, VAC14-AS1, RINL, CRTC1, CYB561D1, UTS2R, MIR326, ZNF213, LAD1, PDZD7, SFXN3, HOXC6, CIMIP2A, ECSCR, LOXL1, ANKRD39, CRIP1,
SERINC2, ATF4, FLNC, KCNJ5, ANKRD23, PCBP4, CEP68, NEK6, TBC1D24, CIRBP-AS1, MIR4269, LINC01273, MIR4290, POLM, LRP5, SH2D3C, IQCN, ZNRD2-DT, ZNRD2, LAPTM5, STK25, HOXC8, RPS6KB2-AS1, PDGFC, ZBTB46,
CBARP, NANOS3, ZSWIM1, PLXNA2, RARA-AS1, ARID3A, NFKBIB, LINC01629, IP6K3, ITGA3, SIRT2, DLGAP1-AS2, TRPT1, NUDT22, STPG3, RPS19BP1, EHD4-AS1, KLHL30, BHLHE40-AS1, NR1D1, GADD45B, COL6A1, HOXC-AS3, VEGFB, FAM89B,
HOXC10, HS1BP3-IT1, AHNAK2, TMEM250, LTBP3, BHLHE40, PDLIM4, PHLDA3, ZFP36L2, DNAJC4, LINC02544, SNORA44, GPC1, STPG3-AS1, LINC01126, SLC25A25-AS1, SNORA61, SLC34A3, BRAT1, FABP3, ABHD14A, MIR4668, MIR6848, SNORD99, ATP6V0C,
MIR4530, LIMS2, SDF2L1, TEDC1, LINC01778, CHIT1, CDC42EP2, FKBP2, ISYNA1, PLAU, PVR, MIR4725, MIR365B, INKA2-AS1, NELFB, MIR3155A, SNHG12, ACTB, PTPRCAP, RNU6-20P, PDLIM7, BOP1, ID1, HSF1, MLST8,
MEF2D, FBXL14, SSBP3-AS1, MIR1287, GPATCH4, EHBP1L1, MIR219A2, MIR181C, SERPINE1, JPH2, MIR181D, MIR3193, LSM4, MIR648, PER1, BMF, KISS1R, CASKIN1, DMPK, PFN1, IGFBP5, ENTPD8, MT-TR, MT-ND4L, MT-ND4,
HOXC4, SPAG7, MT-ND3, MT-TG, RTN4, PTP4A2, MT-TH, MT-TS2, MT-TL2, MT-ND5, LINC01775, FAM174C, AGAP3, LINC02176, PLCD3, TNK2, HEXIM1, MT-CO3, BCAN, MPRIP, SREBF2, ZCCHC24, ENO3, RNF224, KLHL29,
TFAP4, LINC00315, IQCE, ATOH8, GPR132, ACOT11, EBF3, HSPG2, GPR153, RN7SL445P, GDF11, LINC00322, GPR146, RN7SKP78, MT-ATP6, KRT7, IRF1, LINC00398, RAB17, RN7SL811P, MT-ATP8, MYOD1, HAPLN2, MT-TK, RHBDF2,
TMUB1, ACBD4, BRICD5, GADD45A, PPP1R14B, EMILIN3, WSCD1, MIR6864, GALK1, FLRT1, HSP90AB1, URM1, MIR4740, ZFP36, MT-ND6, MIR6865, RNU6ATAC7P, SERTAD1, MT-TE, MT-CYB, MT-CO2, CAMK2G, MT-TD, MT-TS1, TSSC4,
GAS1, TRAPPC9, ALDH1B1, CYB5R3, MIR149, HEXD, GASAL1, CYSRT1, GAS1RR, PDXK, LAMB3, DLGAP1-AS1, MIR6777, NTN3, PXN, TBC1D10C, USP2, OGFOD3, USP2-AS1, POLD2, KDM8, FASTK, NHERF1, MIR26A1, HSD11B2,
MIR3615, MIR33B, SMC6, RNU7-85P, MYADML2, RN7SL752P, LRRC25, LDLRAD3, HERPUD1, PGP, FERMT3, MT-CO1, MT-TY, TRPV1, CPA5, MT-TC, MT-TN, HOTAIR, NDUFS7, SCHIP1, MT-TA, TRIL, MT-TT, DNAJC5, MT-TW,
GPR17, NACC2, LINC01569, VAMP2, MIR4761, C10orf90, GFPT2, MLYCD, MTFR1L, MT-TP, E2F2, TNIP1, LINC01730, MIR6881, ZSWIM3, E2F1, MSGN1, ACOT8, TBC1D22A, RNA5SP230, R3HDM4, S100A2, RNU7-160P, ZNF213-AS1, ARRB1,
KCNG4, MT-ND2, IGF2R, MT-TM, MT-TQ, RNU6-1238P, MT-TI, MIR4647, RN7SKP16, TNNI2, BEST2, LINC00847, TSHZ3, DLL4, NAIF1, SLC25A25, MPG, CCDC116, MIR6738, EHD1, MIR4669, CPNE5, MYL10, ARHGAP28, RNF208,
PRDX2, CHAC1, ADAMTS14, TMEM72, MIR4260, KREMEN1, SMAD3, MIR4798, TEX19, MIR193A, MT-ND1, MIR4738, PABPN1L, MT-TL1, UNK, IMPA2, CALM1, SLC35B2, NUDT14, PRX, GAS2L1, RHBDF1, MOGS, LMNB2, EMILIN1,
CARD10, HEIH, EXT1, DGAT1, ORAI3, THAP3, SH2B3, SH2B2, PYCR1, LOXL3, PLCB3, HES6, MIDEAS, REPIN1, LINC01686, RNU6-1031P, HOXC11, GADD45GIP1, BCL2L10, MIR6838, H3-3B, FOXS1, SETD1A, LEMD2, ARFGEF2,
YDJC, PFKFB3, PPM1N, NAXE, CORO1B, WBP1, ABTB2, PPARA, GARIN5A, CPA1, CCER2, KAT8, MIR6883, BAHCC1, MYBPH, AQP1, DAGLA, UBTD1, CDK5, MIR657, MMS19, FIBCD1, EMC10, MIRLET7B, ATP5MGL,
MIR4763, RTN2, AMZ1, MIR3065, PHYHIP, CROCC2, DES, LITATS1, ZC3H12A, MED26, MAPKAPK2, MIR3189, MIRLET7A3, TNFRSF1B, MIR7846, PCIF1, LINC01816, PCDHGC5, SLC4A2, SPG7, MSL1, TMEM184A, RNU6-384P, ANKRD11, PSAP,
MAFK, CRABP2, KRT7-AS, B4GALT1-AS1, WDR38, MT-RNR2, DAPK3, RNA5SP296, TEX44, MT-TV, ERCC1, B4GALT1, RGMB, KAZALD1, SLC25A34, CREB3L2, PITPNM3, INO80B-WBP1, INO80B, RAB42, MRPL53, GRIFIN, TRMT61A, MIR1827, KHK,
AKR1D1, EIF2B2, FGFRL1, HEXD-IT1, TRAF7, KLC1, STC2, NCS1, C22orf31, MCHR1, DBN1, COL8A2, SRL, SBK2, MIR3605, RNU6-1248P, AMDHD2, HM13-AS1, MIR1207, SNHG19, RHOB, SPSB1, D2HGDH, TALDO1, RN7SL356P,
BAG5, LINC00205, SNORD60, C10orf55, STING1, COA8, HSD3B7, POFUT2, GPER1, PWWP2B, LZTS2, TMEM119, PLEKHA2, PMEPA1, NKILA, ADORA1, ENG, MT-RNR1, RGMB-AS1, RNA5SP257, TMEM82, GALNS, MT-TF, MIR3973, NR2F6,
NFKBIE, SGTA, NFIX, SPTBN5, RNU6-236P, LZTS1-AS1, E4F1, SH3BP1, PDGFB, LPIN3, RPS10P7, CALHM3, DOK1, CEP295NL, VILL, MTSS1, MYOG, RSPH6A, TRAPPC2L, SLC2A6, RNU6-993P, SGCA, MAB21L4, TXNRD2, MIR4420,
COMT, PLA2G15, CERCAM, NECAB3, MIR6726, RFC2, FBXO32, PTGES2, JMJD6, COL1A1, MIR6811, METTL23, MIR192, SEMA4A, GNA12, PTGES2-DT, LINC00165, RNU7-21P, RAD23A, FAM78A, LINC00163, ZMIZ2, TMEM151B, KLHL30-AS1, CD81-AS1,
PSRC1, ERF, TTC31, PIP5K1C, PSMG3-AS1, MRPL49, MIR6732, RBM20, KRT86, MIR194-2, CHRD, RIN3, FAU, CEP63, CCDC142, GPR135, CSRP1, EPHA2, LZTS1, HEXIM2, MIR3133, THPO, FOXK2, ACTN1, TTC7B,
GSK3A, ANAPC13, RN7SL706P, ACTN4, SPATA32, LINC01451, RNA5SP86, MLN, LBX1, LBX1-AS1, TSLIG2, MIR661, ISLR, RNA5SP44, ASIC3, RNU6-761P, MAP7D1, SLC25A11, MIR3663, C1orf174, ACTN1-DT, RNA5SP330, LINC01134, DIPK1B, OST4,
TLE5, ZNHIT2, NKAIN4, MIR6886, MIR7114, TJAP1, ARFGAP1, LINC01121, MIR3663HG, CCND3, SCRT1, DAND5, MIR4681, TRAPPC3, PSMG3, RNF167, ESRP2, TAF8, RARA, PGPEP1, IRS1, DPM2, AGAP1-IT1, RNU4-68P, DPP9,
SFXN5, PLD6, RNA5SP179, PXDN, RASL10A, RN7SL513P, NTMT1, CKB, TGFBRAP1, RNA5SP321, NEURL1, PLPP7, DPEP1, GBGT1, STX4, BBOX1-AS1, SLC25A34-AS1, MYCNUT, WNT1, SPHK1, CERK, TBL3, THOP1, SHPK, NOXO1,
GFER, SYVN1, TXN2, RTKN, STX1B, COL5A1, RCN1, CTNS, MIR6751, SNORA14A, PRKCH, ATXN7L2, CHI3L1, RNU6-1113P, BOK, RNA5SP233, SBK3, NDST1-AS1, TRIM56, LINC01983, UGCG, TRNAU1AP, EFNA2, SELENON, BOK-AS1,
NDST1, HOXC5, RN7SL66P, AVPR2, PACS2, RN7SL363P, TUBB2B, SCX, ARRDC5, PSMG4, CD28, ABCA7, UHRF1, TMEM65, DLK1, PSMC3, ELFN1, RN7SKP52, SRP9, LINC02289, SDC3, L3MBTL2, PICSAR, NOTCH1, CIC,
MIR4673, TTLL5, CD19, NALT1, MIR4674, MIR4290HG, MIR615, IFNAR1, CDCA4, ABCB8, LINC02363, AKNA, VASP, PLAT, MIR2278, ANKRD2, DEAF1, AHNAK, PIEZO1, CCDC85C, GBF1, KIF1A, TSPAN9, CNN2, AP5S1,
ERFE, CD81, JAG2, ZNF775, MIR4285, RNU6-940P, FOSB, MIR23A, RNU6-321P, MIEF1, MIR7111, NARF-IT1, RNU4ATAC15P, PUSL1, RNU1-125P, MIR1250, TNNT2, MIR637, ZHX2, MIR27A, FBLIM1, MAP1LC3A, PLEKHO2, DDN-AS1, SFT2D3,
MIR194-2HG, ZDHHC1, CSRP2, PRPSAP1, MIR6515, KLHL26, COBL, MIR24-2, CHST15, RFX8, LINC01870, RABEP2, EEIG1, TGFBI, RNU4-73P, HRH3, STIP1, MYOF, MIR206, KLF6, VAV2, ATP6V0D1, ANTKMT, NIBAN2, RNU6-1140P,
PRR36, GRK5, MIR8073, IMP3, SNX33, MYH3, GRK5-IT1, ATG9B, RNASEH2A, FGFR4, DUSP6, ATP6V1B1, PSD2-AS1, PRLH, FN3KRP, DELEC1, SNORD118, COL5A1-AS1, MIR3196, ACAP3, MIR4632, DDN, SEMA7A, SYNGR3, SPATA24,
KDM4B, TBC1D16, WRNIP1, MIR3194, RNF151, LDHD, HAGHL, CCDC78, H4C2, SLC7A6, NARF-AS1, PARVA, TMEM88, PTGIS, RPL10A, FAT1, ARHGAP45, PTPN14, CALHM1, ARHGAP4, SELPLG, RHEBL1, CALR, KY, PCDHGC4,
MIR6772, RN7SL251P, MIR548AW, CYB5D1, MAL, ITGA6, HEG1, RN7SL473P, CRH, NAA10, FEV, MIR483, RNU6-1098P, RNU6-790P, DUSP7, GFI1B, MIR640, PITX3, MIR6773, NODAL, BEAN1-AS1, LINC02481, UQCR10, HSPB1, AKR1B1,
TM7SF2, SNORA78, IRF2BP2, STEAP3, SNORD37, SNED1, ARFGAP3, RNU6-25P, SNHG9, PSAT1, WNT10B, HES3, RPS2, MIR320A, MIR6124, OLFML2A, MIR4672, POLR3D, NHSL3, IL32, ZMAT5, TRAPPC10, RN7SL600P, SIX5, S100P,
RNA5SP137, CBFA2T3, NOS3, KMT2D, MIR5191, CCDC40, PRKACA, HOXB1, CDH15, RNU7-38P, BIRC7, RXFP4, METRN, LINC01615, SYT8, PPP1R37, LINC01150, SCNN1D, TSC1, SLC43A1, HM13, CORO2A, ASAP2, GDF15, PDGFA,
MYLK2, PDXP, RNU6-2, FAM170B-AS1, IGF2-AS, H3C2, MYO7A, PRKAG3, CA11, VSTM4, ST3GAL5-AS1, PLXND1, C9orf50, IGF2, PRR5, MIR6727, CHMP6, PPP1R27, ARHGEF19, ST3GAL5, PRCD, LINC00656, ZNF598, GNA15, KRABD2,
WARS1, TMED4, RN7SL381P, NPW, CDC25B, PTK6, TMEM259, RPL35, MIR1204, CSRNP1, LARS2-AS1, RN7SL749P, RGS16, MACROD1, COL18A1-AS1, ZNF395, PGAM2, CELF1, CABP4, CTIF, CENPB, HCFC1R1, RNU1-38P, MIR3619, MSC,
SNORA64, THOC6, LINC02576, ARPC5L, PTPMT1, TMEM107, RNA5SP392, NDUFS3, RAPSN, GREP1, LRRC74A, WDR25, ARL4C, LINC01819, RNU6-430P, MIR6782, ANGEL1, ZNF789, WBP2, PVT1, SHB, MRPS11, CD44, MRPL46, UQCC2,
FAM170B, LINC01714, CCDC9B, RNU6-710P, YWHAG, DOK7, GPR152, HPCAL1, ZXDC, CDK5R1, GGCX, STK11, VAMP8, FABP6, MADCAM1, RNU2-31P, KCNF1, DCPS, SNORA10, CLCF1, AMPD3, MCRIP1, IGSF23, VPS37B, LDLR,
TNNC2, SNX21, LBX2, H2AC4, LBX2-AS1, SAMD12-AS1, H4C1, GEMIN7-AS1, AGRP, RPPH1-3P, RN7SL605P, SAMD12, NR4A1, ZNF750, RNU5E-10P, FOSL1, WNT7B, TSPAN12, GARIN4, RPS6KL1, SDC4, RN7SL444P, CEACAM19, VAX1, ACTL10,
LINC01770, GNA11, MIR6822, ADAMTSL4-AS1, RNY4P34, CELF2, SLC1A7, TIMM10, CARD19, PITPNM2-AS1, RNU1-88P, VWA1, AGXT, GFOD3P, DENND6B, MIR425, MXRA8, PLEKHJ1, CSTF1, MYO18B, AURKA, MIR7112, MIR6787, NAA38, WRAP73,
CLDN6, PRRC2B, JAM3, AMH, RNU1-134P, CRYBA2, NDUFAF3, DNASE1L2, TP73, TRIM47, AUP1, STMN3, CHD3, H3C1, SH3GL1, MRPS18A, CELF2-AS1, MIR6813, MTG2, KCNH2, RTEL1, CAMTA2, INAFM2, MIR191, CALHM2,
MIR589, NAT9, LINC00899, KBTBD4, GPR3, HTR6, TTC24, FURIN, SLC38A12, WDR6, MRFAP1L1, FOS, IRF4, RN7SL385P, VPS18, HTRA2, RN7SL219P, EMP1, TIMP2, FAAP20, TOR4A, HNRNPL, PDK2, BABAM1, ESYT1,
TMEM53, FGF1, MIR4321, STOML1, PPM1F, EEF2, NARF, KCNK7, SBNO2, CASZ1, CFAP184, ZC3H10, SNORD125, FN3K, TRIO, DEF8, PML, KRTAP4-1, PKP1, S100A4, NDUFS8, FBXL18, LINC00608, PPP1R9B, KIAA1755,
TCEA2, ATP5MF, SOX12, ZNF556, TMEM221, ATP5MF-PTCD1, CENPA, SLC35F6, DM1-AS, ARMH1, PTCD1, RNU6-1150P, RNU6-921P, TNFRSF12A, ADM, MIR4257, P4HB, KLF9, CYP46A1, POLR2E, RTEL1-TNFRSF6B, GCK, SOX18, RN7SL371P, TMEM278,
WASF2, SIX2, CCDC33, MIR6747, GLI1, JUP, KRTAP4-2, HMOX1, DVL1, SF3A2, TRIB2, ARL2, SEPTIN4, ARL2-SNX15, DYM, LINC02692, EP300-AS1, PAX8, SNORA17A, ATP2A1-AS1, ATP2A1, CBLC, PLEKHG5, LINC02478, RN7SL391P,
MYOZ3, SUSD3, FADS3, FBXL16, PVALEF, S100A3, MIR8056, COL4A1, TADA2B, CABLES2, POR, FHL3, COL18A1-AS2, DDX20, TNFRSF1A, H1-1, MIR7113, CSNK1D, YKT6, MIR6789, DALRD3, ZBED11, DBH-AS1, FBXL5, RN7SKP206,
RN7SL237P, LMTK1, COL4A2, MIR6768, S100A10, RN7SKP83, PCBP1-AS1, PTGDS, CEP55, PCGF1, OGFOD2, KLF7-IT1, NAGLU, IRX5, KISS1, LINC02321, RN7SL126P, RNU4-47P, CRNDE, RPL41, RPL26, CAMKK1, PRXL2A, MLPH, SLC45A3,
ADAMTSL4, TRAM2, OCEL1
